GO term: S100A9 complex
Species: Rattus norvegicus
Database: Gene Ontology annotations
Description: A protein complex composed of a S100A9 dimer and capable of binding to toll-like receptor 4 (TLR4) and the receptor for advanced glycation end products (RAGE) initiating signal transduction through NF-kappa-B pathways. Transports arachidonic acid between the cytosol and the NADPH oxidase complex at the plasma membrane in neutrophils as part of an inflammatory signal cascade leading to an oxidative burst. Complexes with microtubules to increase cell motility.
Identifier: GO:1990662
Synonyms: S100A9 homodimer
Parent terms: is a transmembrane transporter complex
Aspect: cellular component
Evidence codes: ISO sequence orthology

Genes annotated directly (1):
- S100a9 (S100 calcium binding protein A9): part of, ISO
